# cellular protein complex assembly (GO:0043623)

Organism: Caenorhabditis elegans
Source: WormEnrichr library GO Biological Process AutoRIF
Set type: genes linked to the term through PubMed papers that mention both

Genes (172):
ain-1 air-2 arf-6 atf-6 athp-2 atn-1 atx-2 B0280.11 bicd-1 bub-1 cbd-1 cdc-42 cdk-1 ceh-18 che-14 chs-1 coh-3 coh-4 cul-4 cya-2 CYTB daf-16 daf-4 daf-6 dhc-1
disl-2 dlg-1 dma-1 dyf-1 dyf-11 dyf-19 egg-1 ehs-1 eif-3.K eif-3.L exos-3 fbf-1 fem-1 fem-2 fem-3 fzy-1 gck-1 gei-17 gld-2 glh-1 glh-4 gsp-1 gsp-2 hal-2 hal-3
ham-2 ham-3 him-10 him-3 him-8 hpo-30 hsf-1 htp-1 htp-3 isp-1 klp-18 klp-19 klp-7 kri-1 lab-1 laf-1 let-526 let-711 lig-4 lin-35 lin-41 lit-1 lmn-1 mbk-2 mdf-1
mdf-2 mec-10 mec-2 mec-4 mec-6 meg-1 mel-26 mel-28 mesp-1 mex-5 mif-3 mrck-1 mus-101 mut-16 mys-1 nab-1 noca-1 npp-15 nuaf-1 nuaf-3 nurf-1 oma-1 oma-2 par-6 pat-10
pat-3 pat-4 pat-6 pbrm-1 pek-1 perm-2 perm-4 pgl-3 pkc-3 plk-1 plk-2 poml-1 psa-3 ptrn-1 rad-23 rec-8 rfs-1 rme-1 rrf-1 rsa-1 rsa-2 sao-1 sas-5 sas-6 sem-4
sep-1 skn-1 sma-5 sma-6 smc-3 smg-1 smg-4 smg-6 smo-1 snx-1 snx-3 spd-2 spd-3 spd-5 spn-4 such-1 sun-1 swsn-1 swsn-2.2 swsn-4 syd-1 syd-2 syp-3 tgn-38 tiam-1
toca-1 toca-2 tom-1 tpxl-1 ulp-1 unc-112 unc-116 unc-27 unc-5 unc-52 unc-95 unc-97 unc-98 vbh-1 vps-29 wago-4 wdr-46 wve-1 xbp-1 ykt-6 zen-4 zyg-1
